GO term: NADH dehydrogenase activity
Species: Saccharomyces cerevisiae S288C
Database: Gene Ontology annotations
Description: Catalysis of the reaction: NADH + H+ + acceptor = NAD+ + reduced acceptor.
Identifier: GO:0003954
Parent terms: is a oxidoreductase activity, acting on NAD(P)H
Child terms with annotated genes: NADH dehydrogenase (quinone) (non-electrogenic) activity (3)
Aspect: molecular function
Evidence codes: IDA direct assay; IEA electronic annotation; ISS sequence or structural similarity

Genes annotated directly (5):
- CBR1 (cytochrome-b5 reductase): enables, IDA PMID:27694803; IEA
- MCR1 (cytochrome-b5 reductase): enables, IDA PMID:27694803; IEA
- NDE1 (NADH-ubiquinone reductase (H(+)-translocating) NDE1): enables, IDA PMID:9696750; IDA PMID:9733747; IEA
- NDE2 (NADH-ubiquinone reductase (H(+)-translocating) NDE2): enables, IEA; ISS PMID:9696750; ISS PMID:9733747
- NDI1 (NADH-ubiquinone reductase (H(+)-translocating) NDI1): enables, IEA
